Organism: Homo sapiens
Source: Enrichr library Rummagene signatures
Set type: gene sets mined from supplementary tables of open-access papers
Resource: https://rummagene.com/

Labelled up (951):
SET, EMILIN2, PLOD3, RERG, DYM, RPL29, HARS1, DUS1L, HLA-DRB5, MRPL58, LARP7, SLC25A33, CCNB1IP1, RHOA, ARPC1B, PILRB, PDLIM4, RPS25, S1PR3, HLA-DRB4, RAB31, RPL28, SUPT20H, GMFG, ATPAF1,
ETF1, ITGAM, FNTA, SNRPGP15, RTF2, GPX4, GABARAPL1, DHX58, PPP6C, C4B_2, SH3GLB1, PQBP1, CD163, GNL2, MCUB, GBP3, RAP1B, PPIG, KLF10, FN1, LOX, HTRA3, MYL9, PHF11, APOLD1,
MS4A4A, NAP1L5, RNF146, PLEKHG1, GALT, NACA, BAG3, NNMT, DNAJC15, CCDC71L, CD44, SNX2, MINDY3, PSME1, INTS2, BTNL9, SRGN, DHX36, NOMO3, ABCF1, WTAP, IL7R, MR1, COPZ2, NDUFAF5,
OTULINL, ANAPC5, FTH1P19, RAB9A, WASH6P, RRS1, PPP2CA, ATP5MF, CTSZ, FCGR2B, CCDC50, NADK2, TCOF1, RPUSD4, A2M, IFITM3, MRPL24, SF3B1, ISCU, RPF1, TERF2IP, FAM222B, PFDN2, SLC71A2, COPS5,
RPS24, CEACAM1, KCMF1, DENND2B, TSR3, RDX, OLFML2A, CTSL, RIGI, UBXN7, MCM3AP, RGL1, RBM17, H3-5, ECI2, CSNK1E, TARS1, EIF2S1, PSG3, NCF4, GPAT3, MAMDC2, TIMP1, FYB1, USF2,
PPP2R2D, NR1H3, RSPRY1, POLR2B, GGCT, CHN1, IFT52, PSG8, SIM2, SLC15A3, CD9, RAP1BL, SMIM13, NCK1, MAP4K5, SNRNP35, RSRP1, VAPA, DNAJA1, ANAPC10, RRP36, RPL27, CTSA, IFRD1, GSTO2,
EIF3M, WASHC5, GIMAP7, NEURL4, CRYAB, CEACAM5, TELO2, ANXA1, CCT5, HOXB13, PSMC1, UBR5, C1QC, WASH3P, MLKL, SMARCA4, FTHL17, SNX15, CCNH, RINL, TIE1, CXCL10, MFSD12, RARRES2, PITPNA,
CTSB, KLHL5, CSF2RB, PPM1M, LGALS1, WASHC1, TAGLN, ATP6V1B2, FRG1, SKAP2, AIDA, STAT1, AIMP2, ATP5F1C, TFB2M, BAD, COL3A1, TRIM26, PSMD11, SNRPA1, RPS19, TTL, MAP1B, CEBPB, ISG15,
KAT6A, NIBAN1, REEP3, AVL9, RPL37, RCBTB1, NR2F1, TMEM123, LAPTM4B, DCAF13, PHIP, SAP18, GIMAP4, LAT2, SECTM1, UTP18, CMTM3, BLOC1S2, WDR33, GTPBP4, DDX5, GPKOW, CD68, CAMK2N1, BNIP3L,
MAGOHB, RPP25, RPL36A, C2, CNOT10, KRABD5, SMG6, VPS16, CFAP298, FUCA2, TMEM35B, GNAI2, RBBP7, LGALS8, FBLN5, STRIP1, NSA2, TCEAL1, ARHGDIB, PPM1F, ENPP2, GIMAP6, TGFB1I1, FEM1C, IFI30,
PRPF31, RANBP9, HSPA1B, HSPA9, SUCO, GUCD1, PLAU, WDR54, PARP6, FBXO34, TSN, RGMA, CREG1, DNTTIP1, GARRE1, FTMT, XPO6, GCSH, FCGR2C, MRPS9, CHCHD3, IGSF6, C4A, RBCK1, PSG6,
TOMM70, SERBP1, RFC4, ZFP91, ITGA7, ZNF318, COPS2, LAMP3, KIZ, ATG3, NUP37, JAML, ACBD6, PPAN-P2RY11, DRC4, TNS2, SH3BGRL, RPS27A, GOT2, SIKE1, SIK1, CCDC9, PRPF40A, RACK1, TLE4,
DUSP23, RPS27, ZNF292, CASP4, ADAMTS5, PTOV1, ADM, PSMF1, CCDC85B, FTH1, NRBF2, AMBRA1, NREP, NFKBIA, NR4A1, SERPINA1, SUMO2, RGS5, HNRNPLL, TMEM138, UBC, LPIN1, RGCC, S100A10, TRAF1,
ESCO1, VPS28, TPM2, RPL7, CCT7, ZNF32, MBD2, TMEM41A, SMAD2, DDX49, FBXO32, SH3BGRL3, ENY2, EPHA2, FBLN1, ARID5B, TPTEP2-CSNK1E, MEST, MAP4, NARF, NAA20, RPL34, PTGDS, TMEM267, TTPAL,
SLC38A10, LAMA5, CCDC80, SYNCRIP, RAP1A, IL15RA, WRNIP1, SLC6A8, LAP3, GTF3C6, ABRACL, ADK, TCF3, MAP1LC3B2, COX14, ZNF641, SGK1, DDX42, ADAM8, VDAC3, GADD45B, NOP58, CAND1, EVA1C, GLT8D1,
LSP1, NAV2, SHC1, LAMB1, ADD2, PSMB5, MNDA, MGP, HAAO, SMS, RNF130, TAF10, PSG4, CSRNP1, ALOX5AP, ZXDC, H3C14, SRPX, NDRG3, ITSN2, ETV1, PGK1, TXNDC5, CPVL, SETSIP,
SASH3, PMPCB, ADGRA2, PRSS23, ZNF706, ACSL4, TRAPPC13, PGRMC1, QKI, TNFSF10, RRAGC, SERPINB6, CD248, ACTB, PCMTD2, UBE2E3, HSPBAP1, SECISBP2, IPO5, RPL26, PLEKHO2, POLDIP2, IL1B, PALLD, CD55,
SUB1, PMEPA1, CLCC1, MEA1, CMSS1, NELFE, VOPP1, GBP2, PGGHG, PRKDC, POLE4, NCOA1, DNAJB1, USP7, PAIP2, LY6E, AKR1B1, C1QB, ULK1, NOA1, RAB7A, AKIP1, MOCS1, MICOS10, PSMD7,
ZDHHC17, TYROBP, ATP5F1A, ERGIC3, UBE2A, MALT1, LEF1, OAZ1, SENP5, HEBP1, RPL37A, CPSF1, METAP2, DARS1, NLRC5, PRKD2, NOMO1, CEACAM7, MYO9B, BAG2, LRP11, ADGRL4, DNAJB11, NOP56, ITGB1BP1,
HSPA4, NFIA, ZNF593, SPARC, SOD2, ITGB1, RPL4, DUSP6, HSP90B1, PSMD10, GRB2, PTPN12, ZNF7, COL1A1, ZNF394, ANKRD49, PSMD4, GLIPR1, SPARCL1, MYL6, TALDO1, DLC1, BNIP2, PKM, SDC2,
NAA30, MYO1B, LAMB2, UBD, PROCR, GLA, TNFSF13B, DAAM1, CD48, AK6, PSMB7, RRAGA, ALG9, ARAP1, TM4SF1, INO80C, TRPC4AP, PTDSS1, IGF2, RTP3, PTPN2, TXNRD1, NSUN2, C4B, FAS,
PPP1R14A, RPL36AL, ARL4A, MRPS30, RUVBL2, AMZ2, CD74, GYPC, ECHDC1, HLA-DRB3, ANP32B, MAPK1, ASAH1, ANKRD28, SLU7, LUM, ACP2, PSME2, IWS1, DNMT3B, SNUPN, EBNA1BP2, BTG2, FERMT2, ENO1,
ACVRL1, TIMM9, COL1A2, NDUFA5, HEG1, PLEKHF1, DECR1, CNTNAP1, CNN1, MRPL32, FAM181A, MS4A4E, SNX5, CASP5, CTSK, CSF1R, DBN1, CFD, COL15A1, RARS1, YBX1, CFB, PBDC1, POP4, POLR3C,
PLEK, UTP11, PECAM1, SEPHS2, GABARAPL3, OGA, DGCR6, ARL5A, THEMIS2, HTRA1, USP39, ZBTB32, RBP1, SERPINH1, LAPTM5, BCAS2, CDYL, PLK2, IFITM2, SLC43A3, MRPL9, TSHZ1, PRPSAP2, FABP4, COL4A2,
DGCR6L, RAN, AKTIP, NAMPT, FAM20C, PSMD3, NDN, H3C13, TNFSF15, TRIM24, SPAST, NPDC1, PTMA, MAP1LC3B, CEMIP2, NDUFB1, EEIG1, C1R, OLFM1, KPNA4, SON, SECISBP2L, CSRP2, SERINC3, MCM3,
COX6C, SNAPC5, TRIOBP, ANTXR2, RPL37AP8, TAMALIN, LSG1, GPX7, RBPMS, DAP3, PRR5, CDC123, SPTAN1, RGS1, RELA, TCFL5, IGFBP5, RAC2, PSMB4, ETS1, AKAP12, POLR2K, EFEMP2, BEST3, CCT3,
RIT1, COL6A2, KIAA0040, WAS, TAF9, CCDC91, ZFP36L1, TMEM204, MOB3A, CCDC3, DDX51, RFX5, ATP6V1H, PLEKHO1, TMEM131L, KRR1, ANXA5, PTCH1, ARHGEF17, RAMAC, KANSL2, RAMACL, PER1, TNFAIP1, PCOLCE,
SMTN, TAF3, ABCB7, BAG6, CLPB, MLH3, MAN1C1, AMOTL1, JAM3, COPS6, ACAA2, CNPY2, TIMM50, TNIP1, CLASRP, ANKHD1-EIF4EBP3, CDK5RAP1, FLNA, HDGFL3, RBMS1, PPA1, PPIB, PSG7, IER5, AAK1,
PPAN, UPF3B, TIMM8A, HSP90AB3P, USP3, TRIR, MS4A7, TOP1MT, ATP6V1D, EXOSC8, UBE3A, NATD1, TRAPPC3, ANKRD10, RPL17, PMP22, TSPAN33, GNPTG, SENP6, RBM38, FXR1, RNF220, USP14, CTSV, CSNK2B,
CAV2, KLF6, KARS1, SIPA1, RAB34, OCIAD1, NPM1, PRKCH, TAOK1, FARP1, NRDC, LSM8, STEAP4, PARVG, NOMO2, CALM1, NAPRT, PYHIN1, CFLAR, WASH2P, IFIH1, UTP14A, IVNS1ABP, TUBB6, TMED5,
HSP90AB1, ANKRD11, GATD3, RMND1, DCTN3, PEX13, APMAP, FCER1G, UTP14C, CSRP1, RPAP3, POLRMT, MS4A6E, IRF1, KLF4, DNAJB12, CLEC1A, GPATCH2, VDAC2, HUWE1, TRAF3IP3, CLNS1A, RPL36, PSMD2, ACAT1,
SMARCA5, KCNJ8, NCKAP1L, ZFP36, PAIP1, EIF4EBP1, THY1, PPID, NCBP3, SDHB, ATP1B3, BST2, GABARAP, SNRPG, SRP14, UBA52, PDIA3, WASH4P, COPRS, RPL35A, FOS, BLMH, NCAPD2, CAPNS1, UBE2D2,
SIVA1, GNPAT, ITGAX, CKS1B, SNX3, ATRX, DDX54, CEACAM6, C1QTNF6, PHAX, GBP1, BCAP29, TBCA, AP1M1, FCGR2A, ZFP36L2, RBPJ, STARD13, GOLGA5, MALSU1, RGS19, RIPK2, H3C15, N4BP2L2, ADAR,
LTBP1, WDR26, CHSY1, APOC1, MDH2, OXA1L, TSEN34, S100A9, IGSF3, PLOD1, PTGES3, IFITM1, RPL23A, NDUFV2, TSC2, NCALD, EIF4EBP2, METTL26, CFL2, PAPLN, ACTN1, TIMP2, SH2D2A, GLRX3, MS4A6A,
DYSF, GDE1, SAT2, NAA10, CETN3, PSG1, HSP90B2P, HOPX, ZCCHC14, SPSB2, PIF1, IARS2, TUBA1C, PELI1, MRGPRX2, SNRK, TMSB4X, FLII, PDLIM1, MRGPRX3, TMEM273, ABL2, RPL5, NMI, MPHOSPH10,
NFKBIE, RGS2, HLA-DRB1, TTI2, TFG, STAG2, ETS2, EIF3A, CDKN2AIP, ESYT2, RPL6, VIM, COL4A1, SPON2, HAO2, ELOVL5, CCT8, PSG9, CD81, CDV3, WDR53, RPL26L1, UGP2, CDIP1, BRK1,
CLTA, UBE2R2, CREBL2, MCM5, BAZ2A, PPP1R12B, EIF3F, ANKHD1, PRPF6, CCN2, TSC22D3, MTX2, NFYB, CHI3L1, AUP1, LGALS12, SDF4, H3-3A, LMO2, AP2A2, CDKN3, EIF4A3, MRPL20, WAC, SERPINA3,
RUBCN, ENG, ARMC5, PSMD6, CDK7, COX7A1, GAR1, ITGB2, ILK, ASS1, PWP1, PIGS, DUSP2, ATP5IF1, CENPB, TAOK3, HDLBP, DNAJC21, SUPT6H, TMEM47, S100A4, TRIB1, EPSTI1, AIFM1, TMEM176B,
BCLAF1

Set: PMC9879425-pone.0280989.s004.XLS-GSE33651 UP-The Upregulated Genes Of The GSE33651 Dataset
Study: PMC9879425, GSE33651
